PAQR8
Homo sapiens, miEAA, miRTarBase mature

microRNAs (17):
- hsa-miR-129-5p
- hsa-miR-136-5p
- hsa-miR-153-5p
- hsa-miR-192-3p
- hsa-miR-326
- hsa-miR-335-5p
- hsa-miR-361-3p
- hsa-miR-3679-3p
- hsa-miR-375-3p
- hsa-miR-4480
- hsa-miR-4776-3p
- hsa-miR-507
- hsa-miR-5196-3p
- hsa-miR-557
- hsa-miR-6881-3p
- hsa-miR-7705
- hsa-miR-877-3p
